# cellular response to cAMP (GO:0071320)

Organism: Drosophila melanogaster
Source: FlyEnrichr library GO Biological Process GeneRIF
Set type: genes linked to the term through PubMed papers that mention both

Genes (13):
htt, ihog, boi, CrzR, dnc, CrebB, Cirl, hh, ptc, hang, Crz, FMRFa, Pka-C1
